ARID3A (AT-rich interaction domain 3A)
Homo sapiens, ChEA3 tissue library, retina

Content: genes co-expressed with the factor in samples of this tissue

Co-expressed genes (300):
ICAM5, HOXB2, HOXA4, CDK12, ZFP64, ULBP1, CBL, SATB2, CLDN11, SSH2, CD37, TSPAN18, SPRY4, MYO1B, IGF2BP2, SLX4, PTBP3, DENND3, AC255361.1, SLFN11, PHACTR4, IFNAR2, IL18R1, HOXB4, SOCS2,
STK4, HOXA7, FGD6, TNFSF15, HMSD, ADAT1, ITGB3, SHANK3, LAT2, POU5F1, TTPAL, SPMAP2, SRGAP2, APOBEC3D, SRGAP1, ADAMTS9, KNOP1, PLAU, TINAGL1, GJC1, CGAS, RNF213, TNFSF18, USP31, TNF,
UBR4, IL27RA, CXCL2, BLACE, HUWE1, SLCO2B1, CASP8, PLEKHG2, ZNF121, RAB3D, ICOSLG, OR2AT2P, RBM22P3, STK10, TMEM40, OR2AT4, SH3PXD2B, AC096921.2, ARHGAP8, SLC25A37, GPSM2, NTAN1, HNF1B, RP5-1049G16.4, CD40,
SKA1, RBMS2, STARD4, HOXB3, CXCL1, ADGRG6, DDX52, PLEK2, ADM2, SLFN13, ZNF621, SHH, GCNT7, PTPN12, RP1-224A6.8, HOXD11, RP11-758B24.1, PAX2, SMYD4, RAPGEF3, RP11-182I10.1, CLDN1, TRANK1, APOBEC3G, ETV6,
LIPC, NUGGC, AKR1B1, HOXD10, TRIO, TNFRSF10A, MTCYBP32, SRGAP2C, TNFAIP2, GMIP, CD109, KCNJ16, AC013410.1, KLRC3, THSD4, STIL, MYBL2, NDUFA3P1, HAS3, PARP14, BAIAP2L1, COXFA4L3, KLF6, AC016549.1, IL17C,
CCL20, BIRC3, BCORL1, NFKBIA, RBPMSLP, ICAM1, LRRN4, KLRC4, FAM133CP, KIRREL1, NPBWR2, RP11-1029M24.4, ADAP2, MTF1, ETV3, H2AB3, PDGFB, OTULIN, TOR1AIP2, RP1-168P16.3, TRPM4, NOL9, NDUFA9P1, PDZK1IP1, HIGD1AP6,
EPN2, FCHSD1, RP11-686G8.1, TEX13B, DFFA, COX6CP1, FDX1P1, KLRC2, HMGN1P17, PRKD1, HAVCR1, BMS1P22, PPP4R1L, TIMD4, NFAT5, ADGB, S1PR2, AC006539.3, SERPINA6, TARS1, TBC1D8, RP6-191P20.3, NUMB, APOBEC3C, ZBTB35,
RP11-162A12.3, CBS, PHAF1, C20orf144, RP11-391L3.5, LAMC2, DNAJB6, NCOA3, WDR55, SERBP1P4, MORF4L1P5, RAB3B, AC007919.19, RP1-308E4.1, CRIP1, HELZ2, CNOT1, SECTM1, MTND1P32, RP11-15E18.5, TRIM38, ABTB2, ALDH1L2, ME2P1, EFNA1,
GNL3L, TCF19, CH507-9B2.1, ASCC1, RHEX, SHC1, RAB42, PPFIBP1, YBX1P8, MTND4P32, MRPL42P6, HOXC9, RP11-467P22.5, ZNHIT6, ADCY7, SP1, RP11-429A20.2, CCNJP2, OSMR, MFSD1P1, NDUFB5P2, NFU1P2, AADACL2, R3HDM1, RP13-26D14.2,
PAXIP1, PSMD10P1, SFTPA2, MCM8, RP11-164H5.1, RPL31P58, FRMD8, MED1, ARRB1, MACROD2, AGO2, RP13-492C18.1, YARS1, RP11-231N9.1, AL356585.1, AL356585.2, EIF3FP1, DDB2, IRAK2, ETV4, CTD-2522E6.4, OCLN, EREG, CLDN16, AC002075.3,
MYO19, TTL, ARHGAP31, TYMP, CDC42BPG, RP13-492C18.2, RP11-5P18.1, CLIP2, ACLY, CSNK2A2, RBBP8P1, CXorf38, DUXAP9, RP11-87N3.6, RP13-644M16.5, RP11-624D20.1, MPZL1, IER3, VHL, RPL23AP2, WNT7B, FGFR4, ECE1, POLE, RBM17P1,
AC013410.2, TENT4A, ACTL11P, AC083855.5, MRTFB, HMGB2P1, CTA-313A17.2, SLC48A1, CASK, RP11-383F6.1, MTND5P26, BOLL, SLC6A16, PCTP, RP11-465B22.3, PM20D1, IL4R, RPL23AP70, WDR59, MTOR, RP11-129B9.2, PRKAG2, GAPDHP39, RP11-479G22.7, AL354822.1
